# Fatty Liver [unspecific]

Organism: Homo sapiens
Source: miEAA, HMDD precursor

microRNAs (18):
- hsa-mir-326
- hsa-mir-29a
- hsa-mir-132
- hsa-mir-302a
- hsa-mir-378a
- hsa-mir-130a
- hsa-mir-182
- hsa-mir-185
- hsa-mir-34a
- hsa-mir-1224
- hsa-mir-15b
- hsa-mir-33a
- hsa-mir-122
- hsa-mir-216a
- hsa-mir-328
- hsa-mir-140
- hsa-mir-183
- hsa-mir-216b
